Organism: Drosophila melanogaster
Source: TransmiR v3, ChIP-seq

Level 1: binding at a predicted promoter (22):
- dme-mir-10
- dme-mir-2499
- dme-mir-276a
- dme-mir-276b
- dme-mir-282
- dme-mir-2b-1
- dme-mir-308
- dme-mir-4944
- dme-mir-4946
- dme-mir-4955
- dme-mir-4962
- dme-mir-4968
- dme-mir-4972
- dme-mir-8
- dme-mir-9369
- dme-mir-972
- dme-mir-973
- dme-mir-974
- dme-mir-993
- dme-mir-9a
- dme-mir-iab-4
- dme-mir-iab-8

Transcription factor: feo (fascetto)
